Organism: Homo sapiens
Source: Harmonizome dataset Pathway Commons Protein-Protein Interactions
Set type: interacting protein
Association: protein-protein associations from low-throughput or high-throughput protein-protein interaction data
Measurement: association by data aggregation

Genes (48):
ATR, ATRIP, CALCOCO2, CCNA1, CCNA2, CDC45, CDC5L, CDC6, CDC7, CDK2, CDKN1A, CDKN1B, CDKN2A, DBF4, DGKA, DMRTA1, FZR1, KRT18, LAMB2, LRWD1, MCM2, MCM3, MCM4, MCM5, MCM7,
NONO, ORC1, ORC2, ORC3, ORC4, ORC6, POLA1, POLA2, POLE, POLE2, PPP1CA, PRIM1, PRIM2, RB1, RPA2, SIPA1L2, STAB1, TAF1, TAX1BP1, TXNDC11, UBC, UBD, UBQLN4

Gene set: ORC5
origin recognition complex, subunit 5. The origin recognition complex (ORC) is a highly conserved six subunit protein complex essential for the initiation of the DNA replication in eukaryotic cells. Studies in yeast demonstrated that ORC binds specifically to origins of replication and serves as a platform for the assembly of additional initiation factors such as Cdc6 and Mcm proteins. The protein encoded by this gene is a subunit of the ORC complex. Alternatively spliced transcript variants encoding distinct isoforms have been described. [provided by RefSeq, Oct 2010] (NCBI Entrez Gene Database, 5001)
Link: http://www.ncbi.nlm.nih.gov/gene/5001
